# FOXG1

Organism: Homo sapiens
Source: miEAA, miRTarBase mature

microRNAs (21):
- hsa-miR-4743-3p
- hsa-miR-376b-3p
- hsa-miR-30c-5p
- hsa-miR-30e-5p
- hsa-miR-30d-5p
- hsa-miR-124-5p
- hsa-miR-654-3p
- hsa-miR-376a-3p
- hsa-miR-153-5p
- hsa-miR-422a
- hsa-miR-590-3p
- hsa-miR-6867-5p
- hsa-miR-26b-5p
- hsa-miR-30b-5p
- hsa-miR-1206
- hsa-miR-30a-5p
- hsa-miR-4652-3p
- hsa-miR-586
- hsa-miR-200b-3p
- hsa-miR-6853-3p
- hsa-miR-4504
